microRNA set: IL6R
Species: Homo sapiens
Database: miEAA, NPInter mature

microRNAs (9):
hsa-miR-1182, hsa-miR-15a-3p, hsa-miR-15b-3p, hsa-miR-16-1-3p, hsa-miR-195-3p, hsa-miR-33b-3p, hsa-miR-424-3p, hsa-miR-449a, hsa-miR-497-3p
